# phenylalanyl-tRNA aminoacylation

Organism: Sus scrofa
Source: Gene Ontology annotations
Aspect: biological process
Evidence codes: IBA biological aspect of ancestor; IEA electronic annotation

The process of coupling phenylalanine to phenylalanyl-tRNA, catalyzed by phenylalanyl-tRNA synthetase. The phenylalanyl-tRNA synthetase is a class-II synthetase. However, unlike other class II enzymes, The activated amino acid is transferred to the 2'-OH group of a phenylalanine-accepting tRNA. The 2'-O-aminoacyl-tRNA will ultimately migrate to the 3' position via transesterification.

Genes annotated directly (5):
- FARS2 (phenylalanyl-tRNA synthetase 2, mitochondrial): involved in, IEA; IBA
- FARSA (phenylalanyl-tRNA synthetase subunit alpha): involved in, IEA; IBA
- FARSB (phenylalanyl-tRNA synthetase subunit beta): involved in, IEA
- LOC110261142 (phenylalanine--tRNA ligase beta subunit-like): involved in, IEA; IBA
- LRRC47 (leucine rich repeat containing 47): involved in, IEA

Identifier: GO:0006432
Parent terms: is a tRNA aminoacylation for protein translation
